# PD169478

Organism: Homo sapiens
Source: Probes & Drugs

Targets (19):
- PSMB3 (proteasome 20S subunit beta 3): biochemical pActivity 7.84
- PSMB5 (proteasome 20S subunit beta 5): biochemical pActivity 7.84
- PSMA1 (proteasome 20S subunit alpha 1): biochemical pActivity 7.84
- PSMB8 (proteasome 20S subunit beta 8): biochemical pActivity 7.84
- PSMB10 (proteasome 20S subunit beta 10): biochemical pActivity 7.84
- PSMB11 (proteasome subunit beta 11): biochemical pActivity 7.84
- PSMA8 (proteasome 20S subunit alpha 8): biochemical pActivity 7.84
- PSMB9 (proteasome 20S subunit beta 9): biochemical pActivity 7.84
- PSMB6 (proteasome 20S subunit beta 6): biochemical pActivity 7.84
- PSMA2 (proteasome 20S subunit alpha 2): biochemical pActivity 7.84
- PSMA3 (proteasome 20S subunit alpha 3): biochemical pActivity 7.84
- PSMA4 (proteasome 20S subunit alpha 4): biochemical pActivity 7.84
- PSMB2 (proteasome 20S subunit beta 2): covalent; biochemical pActivity 7.84
- PSMA7 (proteasome 20S subunit alpha 7): biochemical pActivity 7.84
- PSMB4 (proteasome 20S subunit beta 4): biochemical pActivity 7.84
- PSMA5 (proteasome 20S subunit alpha 5): biochemical pActivity 7.84
- PSMA6 (proteasome 20S subunit alpha 6): biochemical pActivity 7.84
- PSMB7 (proteasome 20S subunit beta 7): biochemical pActivity 7.84
- PSMB1 (proteasome 20S subunit beta 1): biochemical pActivity 7.84
